Organism: Homo sapiens
Source: Probes & Drugs

Targets (12):
- PDE4A (phosphodiesterase 4A): biochemical pActivity 4.71
- PTGS1 (prostaglandin-endoperoxide synthase 1): biochemical pActivity 5.61
- FYN (FYN proto-oncogene, Src family tyrosine kinase): cellular pActivity 5.29
- ADRA1A (adrenoceptor alpha 1A): cellular pActivity 5.05
- TOP2A (DNA topoisomerase II alpha): inhibitor; biochemical pActivity 8.52
- CHRM1 (cholinergic receptor muscarinic 1): cellular pActivity 4.81
- ACHE (acetylcholinesterase (Yt blood group)): biochemical pActivity 4.77
- TOP2B (DNA topoisomerase II beta): modulator
- HTR4 (5-hydroxytryptamine receptor 4): biochemical pActivity 5.49
- CHRM2 (cholinergic receptor muscarinic 2): biochemical pActivity 4.6
- KRAS (KRas proto-oncogene, GTPase): biochemical pActivity 6.12
- TBXA2R (thromboxane A2 receptor): cellular pActivity 5.09

Compound: EPIRUBICIN
